UDP-N-acetylglucosamine-lysosomal-enzyme N-acetylglucosaminephosphotransferase complex
Homo sapiens, Harmonizome dataset COMPARTMENTS Text-mining Protein Localization Evidence Scores 2025

A protein complex that possesses UDP-N-acetylglucosamine-lysosomal-enzyme N-acetylglucosaminephosphotransferase activity; the bovine complex contains disulfide-linked homodimers of 166- and 51-kDa subunits and two identical, noncovalently associated 56-kDa subunits. (Gene Ontology, GO_0070622)

Link: http://amigo.geneontology.org/amigo/term/GO:0070622
Set type: cellular component
Association: protein-cellular component associations from automated text-mining of biomedical literature
Measurement: association by text-mining

Genes (281):
GNPTAB, GNPTG, NAGPA, MBTPS1, NAGLU, DPAGT1, CTSD, ARSA, M6PR, SUMF1, IDUA, GM2A, IDS, OGA, HEXD, LYSET, IGF2R, NPC2, MANBA, GALNS, SFTPA2, ANKRD44, MAN2C1, GLB1, CLN3,
SMPD1, AP4E1, MCOLN1, FUCA1, NPC1, GNS, GBA1, CTSL, FUCA2, GGA1, CTSK, PLBD1, CTSF, PLBD2, MBTPS2, HGSNAT, GUSB, GGA3, B4GALT5, CLN6, MFSD8, PCSK4, MGAT5, MAN2B1, VWA3B,
GOLPH3L, ACD, ASAH2B, KCTD7, MGAT4D, CLN8, SPPL3, CREB3L3, UBIAD1, CLN5, ATF6, SMPDL3B, CTNS, PTCRA, CHST11, UGCG, ASAH1, GALC, LAMP2, LAMP1, CTSS, TFEB, ARSL, GOLPH3, NBEA,
PPT1, HERPUD1, SAMD8, ZFYVE26, SEC23A, CREB3L1, SORT1, SGSH, TOR4A, PMEL, HSPH1, PCSK6, CREB3L2, GOLIM4, SLC23A3, GGA2, ADCK5, SP8, PLCB4, GALNT8, RGMA, FURIN, UGT8, SOX9, PCSK7,
GOLGA2, CANX, KIAA0319, SRGN, A4GALT, HSP90B1, MGAM, SPG11, ATP13A2, ENPP7, ABCD4, EGFL7, GPR155, TARP, CNST, PCSK2, GALNT15, CNTNAP2, CHIT1, LMAN1, CTSB, CYB561A3, LYST, TFE3, CERS2,
ST3GAL5, FOXP2, ACY3, CLEC4M, ERN2, TOM1, CTSZ, SEC31B, RLN1, IGF2, GZMA, PCSK5, CD3D, CREB3L4, SEC13, SLC17A5, CLEC6A, SCPEP1, PREB, CERS4, ST6GAL1, GAA, SQSTM1, MAN1A1, ST6GALNAC6,
FGFR1OP2, FHL2, U2SURP, BECN1, VAMP7, TRAM1, MCOLN2, SCARB2, RAB7A, GPR27, NRXN2, COL10A1, COPZ1, CTSA, AP5B1, EPG5, POC1B-GALNT4, SFXN4, PCP2, SDK2, U2AF2, PIGH, GAL3ST1, SEC24B, SPECC1L,
ROBO1, PCSK9, LRIG2, SPTSSB, CD207, PIGB, S1PR4, MCOLN3, VPS16, ABCC4, ACKR1, MCCC2, WDR45, MALL, AP5Z1, DNAJC5, RNF167, MOGAT2, COL1A2, GALT, KDELR1, SPTSSA, MICB, TMEM106B, S100A9,
SEZ6L, SLC6A4, GOLGB1, NRXN1, VPS41, SPNS1, LRIG1, IYD, RNF13, PLEKHM1, SEZ6, SLC25A26, ACAD8, CERS6, ARSG, LRIG3, MRPS7, HGS, OS9, MMAB, FSIP1, HACD3, BACE1, SPAST, CIAO2B,
MOGS, EXD3, LY6G6F, ARFGAP3, B3GNT5, STX7, SDF2L1, AMBP, TECPR2, RAB3IP, PCSK1, SEZ6L2, ADAMTSL2, BLTP1, GORASP2, FZD6, CD209, SMPD2, CTSC, SLCO2A1, SPHK2, SGSM3, KREMEN2, CLCN7, MCFD2,
CD8A, TLCD3B, ENPP6, UNC13D, SLC5A1, HLCS, CFTR, SNCA, GALNT6, ARF1, EIF4E3, PCBD1, LMBRD1, MON2, SYTL3, CRB1, CIAO1, PNO1, ALG13, GRN, HIBCH, GMPPB, SREBF2, ETFA, CNDP1,
NAT8, ITIH4, STBD1, CIDEB, CAPN5, PAQR3
